# autophagosome organization

Organism: Caenorhabditis elegans
Source: Gene Ontology annotations
Aspect: biological process
Evidence codes: IBA biological aspect of ancestor

A process that is carried out at the cellular level which results in the assembly, arrangement of constituent parts, or disassembly of an autophagosome.

Genes annotated directly (1):
- F56C9.10 (BCAS3 WD40 domain-containing protein): involved in, IBA

Further genes annotated to more specific terms (33):
- allo-1 (Allophagy receptor allo-1)
- atg-10 (Ubiquitin-like-conjugating enzyme ATG10)
- atg-13 (Autophagy-related protein 13 homolog)
- atg-16.1 (Autophagic-related protein 16.1)
- atg-16.2 (Autophagic-related protein 16.2)
- atg-18 (Autophagy-related protein 18)
- atg-2 (Autophagy-related protein 2)
- atg-3 (Ubiquitin-like-conjugating enzyme ATG3)
- atg-4.1 (Cysteine protease atg-4.1)
- atg-4.2 (Cysteine protease atg-4.2)
- atg-5 (Autophagy-related protein 5)
- atg-7 (Ubiquitin-like modifier-activating enzyme ATG7)
- atg-9 (Autophagy-related protein 9)
- bec-1 (Beclin homolog)
- D2085.7 (Integrase)
- egli-1 (Transmembrane protein 41 homolog)
- emc-6 (ER membrane protein complex subunit 6)
- epg-3 (Ectopic P granules protein 3;Transmembrane protein 49)
- epg-6 (Ectopic P granules protein 6)
- epg-7 (Autophagy-related protein 11 C-terminal domain-containing protein)
- epg-8 (MRG domain-containing protein)
- epg-9 (Autophagy-related protein 101)
- hpk-1 (Homeodomain-interacting protein kinase 1)
- lgg-1 (Protein lgg-1)
- lgg-2 (Protein lgg;Protein lgg-2)
- lgg-3 (Ubiquitin-like protein atg-12)
- rab-1 (RAB family)
- rab-19 (Ras-related protein Rab-43)
- T07F12.4 (Protein kinase domain-containing protein)
- unc-51 (Serine/threonine-protein kinase unc-51)
- vps-34 (Phosphatidylinositol 3-kinase catalytic subunit type 3)
- Y105C5A.24 (Protein kinase domain-containing protein)
- ZC247.1 (63 kDa sperm flagellar membrane protein)

Identifier: GO:1905037
Synonyms: autophagic vacuole organization
Parent terms: is a vacuole organization; part of macroautophagy
Child terms with annotated genes: autophagosome assembly (33)
